Gene set: NUCLEAR CHROMOSOME
Species: Homo sapiens
Database: Enrichr library COMPARTMENTS Curated 2025
Set type: proteins located in a subcellular compartment
Resource: https://compartments.jensenlab.org/Search

Genes (186):
SETD5, OGT, MMS22L, SAP30L, RAD50, SYCE2, MCM10, ETAA1, POLE, TTR, MACROH2A2, POLA2, CPSF6, SAP130, CARM1, TERF2IP, SIRT7, ORC6, BLM, KAT5, SLX1A, ARID4B, PRIM2, WDHD1, SIN3B,
NFRKB, RNF212, SIN3A, MEI4, MUS81, RGS12, SMC4, PARP1, JUN, PHF12, RRS1, TEX12, DHX9, MORF4L1, ING1, SYCP1, NUFIP1, RBBP7, TFPT, GINS4, RCC1, INO80B, CAMSAP3, ZRANB3, NOL6,
SRCAP, KIFAP3, UBE2I, HNRNPU, SFR1, GINS3, CHEK1, BAZ1A, ACTR6, SYCP2L, POLE4, SYCE1, TIPIN, PRIM1, EME2, HDAC8, SPIDR, NCAPG2, SUDS3, LRWD1, MACROH2A1, HDAC2, ZMIZ2, EXOSC9, ZNHIT1,
POLE3, ACTL6A, PCNA, TRRAP, INO80D, SLX1B, SMARCAD1, HMGA2, MCM3, SMARCE1, TEX11, SYCE3, LRPPRC, PSMC3IP, NCAPD2, HUS1, CSNK2A2, SLC25A15, CHRAC1, ORC5, SYCP2, GINS1, SMCHD1, RRAD, SMC1A,
UCHL5, EP400, RAB33B, ING3, MCM6, FAM9A, RAD9B, FAM9B, PINX1, CHD1, ACTR8, SYCP3, INO80, MCM7, YY1, POLD3, NCAPH, STAG3, RPA4, MCRS1, DMAP1, KASH5, RBBP4, FIGNL1, BRD8,
POLE2, IHO1, ANP32E, MCM4, POLR1A, INO80C, PBRM1, RPA3, EME1, KMT2E, TONSL, SWI5, RAD9A, P3H4, ACTR5, POLD2, RNF212B, FAM9C, TIMELESS, HID1, ORC3, SAP30, TUBG1, RAD51, HDAC1,
NIFK, FKBP6, SMARCAL1, ARID4A, SUV39H1, SETX, BRCA1, BRD4, TET1, SHOC1, NCAPH2, MCM5, POLD4, SLX4, BIRC5, POLR1B, POLD1, INO80E, GINS2, ORC4, CFDP1, BRMS1L, RUVBL2, NCAPG, SLC25A2,
NCAPD3, SINHCAF, CDC45, BRCA2, HUS1B, SPO11, POLA1, LRIF1, SYCE1L, RUVBL1, CHMP1A
